Organism: Caenorhabditis elegans
Source: WormEnrichr library Anatomic Associations WormBase 2018
Set type: genes associated with an anatomical structure

Genes (10):
- dpy-31 (Zinc metalloproteinase dpy-31)
- inx-12 (Innexin-12)
- inx-13 (Innexin)
- inx-5 (Innexin-5)
- itx-1 (InTestinal NeureXin-like)
- lev-8 (AcetylCholine Receptor)
- nhr-67 (Nuclear hormone receptor family member nhr-67)
- pnc-1 (nicotinamidase)
- ptr-10 (SSD domain-containing protein)
- unc-7 (Innexin;Innexin unc-7)

Gene list: OLQsoVR(WBbt:0004423)
